microRNA set: negative regulation of cellular component movement
Species: Mus musculus
Database: miEAA, miRPathDB GO Biological process mature

microRNAs (1):
mmu-miR-3074-1-3p
